Organism: Gallus gallus
Source: singleCellBase
Tissue: Muller glia

Markers, PMID 33004674 (2):
SLC6A5, SLC6A9

Cell type: Glycinergic acs, Muller glia
Papers: Gene regulatory networks controlling vertebrate retinal regeneration
